Set: Human adenovirus 65 E4 ORF1
Species: Homo sapiens
Database: Enrichr library Virus-Host PPI P-HIPSTer 2020
Set type: human proteins that interact, or are predicted to interact, with a virus or viral protein
Resource: http://phipster.org/

Genes (38):
FN1, ERVK-9, EGFR, ITGA4, YWHAB, LILRB2, YWHAH, GRB2, HNRNPK, TTN, ELAVL1, SUMO1, YWHAG, EP300, ATP1B1, SRC, LILRB1, PFAS, TBP, ARRB2, DUT, APP, STAT3, YWHAE, ARHGEF4,
VCAM1, YWHAQ, ESR1, TRIM28, SFN, BAG3, STAT1, SUMO2, SQSTM1, KIR3DS1, YWHAZ, ATM, B2M
